# intrinsic apoptotic signaling pathway in response to hypoxia (GO:1990144)

Organism: Homo sapiens
Source: miEAA, GO Annotations indirect mature

microRNAs (7):
hsa-miR-103a-3p, hsa-miR-145-5p, hsa-miR-210-3p, hsa-miR-221-3p, hsa-miR-27a-3p, hsa-miR-27b-3p, hsa-miR-34a-5p
